# pnr (pannier)

Organism: Drosophila melanogaster
Source: TFLink, small- and large-scale evidence

Targets (5):
Ance, ara, caup, Hand, Mef2
